Organism: Homo sapiens
Source: Enrichr library Rummagene kinases
Set type: gene sets mined from supplementary tables of open-access papers
Resource: https://rummagene.com/

Genes (247):
ACOT13, ACSF2, ACSS2, AHR, ALDOC, AMN1, ANKZF1, APOBEC3B, APOBEC3D, APOBEC3F, APOBEC3G, APOBEC3H, ARG2, ARHGAP17, ARL5B, ARL6IP5, ARPC3, ATF7, ATP13A3, B4GALT3, BCAT2, BCKDHA, BCL3, BET1, BHLHE41,
BIRC3, BLOC1S1, BMP2, BSDC1, CA9, CACNB4, CAMLG, CD276, CD55, CDKN1B, CEBPB, CELF2, CERCAM, CHD2, CHMP1B, CHRM3, CIB1, CIRSR, CISH, CLK1, CLK3, CNOT8, CORO2A, COX7B, CPEB2,
CREM, CRY2, CSF1, CSF2, CSNK1E, CUX1, DBP, DDT, DDTL, DENND3, DEPDC7, DGKD, DHRS1, DLC1, DLG4, DNAJC7, DRAM2, EFNA1, ERICH2, ETS2, F11R, FAH, FAM8A1, FBLN5, FBXL5,
FBXO8, FEZ2, FHIP1A, FIGN, FURIN, GAB2, GAB4, GABARAPL2, GABBR1, GADD45B, GALNT3, GATA2, GBP1, GBP2, GBP3, GCOM1, GNAZ, GPCPD1, GRAMD1B, GRAMD1C, GRPR, H1-10, HBEGF, HCFC1R1, HDAC5,
HINT3, HNRNPK, IFIH1, INSIG1, IRF1, ITGA5, JAG1, JARID2, KDM5C, KLF3, KLF9, KLHL15, KLHL24, KLHL36, KYAT1, LDLR, LDOC1, LEPR, LGALSL, LIPG, LPCAT4, LRRC75B, MBNL2, MEF2D, MID2,
MIDN, MIEN1, MIIP, MLXIP, MOGS, MPST, MPZL2, MXI1, MYLIP, MYZAP, NAP1L1, NAV1, NFYA, NIPSNAP1, NNMT, NOL4L, NR4A1, NRP2, NUAK2, NUP210, OGA, OSBPL6, OTUD1, PAPSS1, PCGF1,
PDE4D, PDGFA, PER3, PHF21A, PIM3, PITPNM2, PLA2G4A, PLAC1, PLEKHM3, PNPLA7, POGZ, POLR1H, POLR2M, POLR3D, POU2F1, PPARG, PPARGC1A, PPP1R3B, PRTG, PSMB9, PSMC6, QPCTL, R3HDM2, RAB11FIP5, RAP2C,
RARB, RBFOX3, RBM26, RBM7, REL, RFPL1, RFPL2, RFPL3, RFPL4A, RFPL4AL1, ROPN1L, RORA, RPL22L1, RPL36A, RPL7A, RPS25, RPS3A, RSRP1, RTN2, RUNX2, RYBP, S100A3, SACK1B, SCAMP1, SEC61G,
SERPINB9, SERTAD2, SH3RF2, SIK1, SIX1, SLC11A2, SNX33, SP110, SPIDR, SPRY2, SQSTM1, SRPX, SSPN, STARD4, TEF, TGFBR3, TGOLN2, THRAP3, TIAL1, TIFA, TIPARP, TM7SF3, TMEM167B, TMEM53, TNFRSF11A,
TOMM7, TP53INP1, TPD52L1, TPTEP2-CSNK1E, TRAF3IP2, TRAPPC4, TRIQK, TSC22D2, TTC23, TTC39B, UGCG, USP3, VAPA, VAT1, VPS8, WBP2, WDSUB1, WDTC1, WFDC2, YOD1, ZBTB20, ZNF143

Gene list: PMC8933915-12935 2022 2542 MOESM7 ESM.xlsx-unique Genes MDA MET Vs MDA CTR-SAM MET
Study: PMC8933915
